Pancreatic Endocrine Carcinoma
Homo sapiens, miEAA, HMDD precursor

microRNAs (4):
- hsa-mir-10a
- hsa-mir-193b
- hsa-mir-21
- hsa-mir-106b
